Organism: Candida dubliniensis CD36
Source: Gene Ontology annotations
Aspect: molecular function
Evidence codes: IEA electronic annotation

Genes annotated directly (2):
- HMT1: enables, IEA
- RMT2: enables, IEA

GO term: protein-arginine N-methyltransferase activity
Catalysis of the reaction: S-adenosyl-L-methionine + (protein)-arginine = S-adenosyl-L-homocysteine + (protein)-N-methyl-arginine.
Identifier: GO:0016274
Synonyms: PRMT activity
Parent terms: is a protein methyltransferase activity; is a arginine N-methyltransferase activity
